GO term: cytokine binding
Species: Homo sapiens
Database: Gene Ontology annotations
Description: Binding to a cytokine, any of a group of proteins that function to control the survival, growth and differentiation of tissues and cells, and which have autocrine and paracrine activity.
Identifier: GO:0019955
Parent terms: is a protein binding
Child terms with annotated genes: interleukin-33 binding (1); chemokine binding (34); interferon binding (3); interleukin-1 binding (8); interleukin-10 binding (1); interleukin-11 binding (4); interleukin-12 binding (2); interleukin-17 binding (1); interleukin-2 binding (3); interleukin-6 binding (2); interleukin-9 binding (1); macrophage migration inhibitory factor binding (2); BMP binding (20); interleukin-18 binding (2); interleukin-16 binding (1); interleukin-20 binding (3); interleukin-22 binding (1); interleukin-23 binding (2); tumor necrosis factor binding (7); transforming growth factor beta binding (22); granulocyte colony-stimulating factor binding (1); ciliary neurotrophic factor binding (1)
Aspect: molecular function
Evidence codes: IBA biological aspect of ancestor; IDA direct assay; IEA electronic annotation; IPI physical interaction; ISS sequence or structural similarity; NAS non-traceable author statement

Genes annotated directly (20):
- ADAM17 (ADAM metallopeptidase domain 17): enables, IPI with TNF (part of signal release) PMID:12777399
- CASP1 (caspase 1): enables, IPI with IL1B (part of positive regulation of interleukin-1 beta production) PMID:15030775
- CD74 (CD74 molecule): contributes to, IEA | enables, IPI with UniProtKB:A4GRE3 PMID:17567581
- CHRD (chordin): enables, NAS PMID:16449796
- CNTFR (ciliary neurotrophic factor receptor): enables, IPI with CLCF1 PMID:15272019
- CRLF1 (cytokine receptor like factor 1): enables, IPI with CLCF1 PMID:15034937; IBA
- CSF1R (colony stimulating factor 1 receptor): enables, IDA PMID:20504948; IEA; ISS PMID:19017797
- ELANE (elastase, neutrophil expressed): enables, IPI with CSF3 PMID:12393522
- FZD4 (frizzled class receptor 4): enables, IPI with NDP PMID:17955262; IEA
- GBP1 (guanylate binding protein 1): enables, IPI with AIMP1 PMID:24337748
- IFNAR1 (interferon alpha and beta receptor subunit 1): enables, IPI with IFNB1 PMID:7813427
- IFNAR2 (interferon alpha and beta receptor subunit 2): enables, IPI with IFNB1 PMID:8798579; IPI with IFNB1 PMID:8969169
- IL17F (interleukin 17F): enables, IDA PMID:11574464
- IL31RA (interleukin 31 receptor A): enables, NAS PMID:11877449; IBA; IEA
- KIT (KIT proto-oncogene, receptor tyrosine kinase): enables, IDA PMID:21640708; IEA
- NRP1 (neuropilin 1): enables, NAS PMID:19909241
- NRP2 (neuropilin 2): enables, NAS PMID:19909241
- PARK7 (Parkinsonism associated deglycase): enables, IPI with UniProtKB:Q9QZM3 PMID:21097510
- TNFRSF11A (TNF receptor superfamily member 11a): enables, IPI with UniProtKB:O35235 PMID:9367155; IBA
- TNFRSF14 (TNF receptor superfamily member 14): enables, IPI with TNFSF14 PMID:27152329

Genes annotated directly: enables, IBA (17):
- CRLF2 (cytokine receptor like factor 2)
- CSF2RA (colony stimulating factor 2 receptor subunit alpha)
- CSF3R (colony stimulating factor 3 receptor)
- GHR (growth hormone receptor)
- IL12RB1 (interleukin 12 receptor subunit beta 1)
- IL12RB2 (interleukin 12 receptor subunit beta 2)
- IL13RA1 (interleukin 13 receptor subunit alpha 1)
- IL13RA2 (interleukin 13 receptor subunit alpha 2)
- IL23R (interleukin 23 receptor)
- IL2RG (interleukin 2 receptor subunit gamma)
- IL3RA (interleukin 3 receptor subunit alpha)
- IL5RA (interleukin 5 receptor subunit alpha)
- IL6ST (interleukin 6 cytokine family signal transducer)
- LEPR (leptin receptor)
- LIFR (LIF receptor subunit alpha)
- OSMR (oncostatin M receptor)
- PRLR (prolactin receptor)

Genes annotated directly: enables, IEA (5):
BGN CCR2 CXCR4 IFNGR1 KDR

Complexes and other annotated entities (1):
- Interleukin-27 receptor-ligand complex: enables, NAS PMID:35920255

Further genes annotated to more specific terms (100):
IL18BP CHRDL2 TGFBR1 ZFP36 ACKR5 XCR1 HJV COMP HAX1 LTBP3 CCR1 KLHL20 IL20RB IL22RA2 IL22RA1 THBS1 WFIKKN2 ITGAV IL33R ACVR1 IL10RA TCAP NLRP7 CCR7 GREM2
CX3CR1 SOST CXCR1 IL1R2 IL12A CHRDL1 UCMA CCR6 CCR4 COPS5 TGFBR3L ACKR3 IL9R ACVRL1 ITGB3 CCRL2 BMPR2 WFIKKN1 LTBP4 ITGB1 ENG CCR5 CCR9 IL11RA CER1
CXCR3 TWSG1 TNFRSF1B SCUBE3 CXCR6 GREM1 TMC8 IL2RB FGF2 NRROS BMPR1B IL20RA LRRC32 HMGB1 ITGA4 IL1RN ACKR4 IL2RA CCR10 CXCR5 VASN CCR8 A2M TGFB3 IL6R
HYAL2 CD4 ACKR1 CD36 TRIM16 TNFRSF1A TSKU CCR3 IL18R1 NBL1 TRAF2 BMPR1A TGFBR3 IL12B PLP2 PXDN MMP8 IL36RN LTBP1 GDF5 PDPN CXCR2 TGFBR2 ACKR2 SOSTDC1
